Organism: Mus musculus
Source: Gene Ontology annotations
Aspect: biological process
Evidence codes: IBA biological aspect of ancestor; IDA direct assay; IEA electronic annotation; IGI genetic interaction; IMP mutant phenotype; ISO sequence orthology; ISS sequence or structural similarity

Genes annotated directly (32):
- Acacb (acetyl-Coenzyme A carboxylase beta): involved in, IMP (occurs in adipocyte) PMID:15677334
- Adipoq (adiponectin, C1Q and collagen domain containing): involved in, ISS; IEA; ISO
- Adipor1 (adiponectin receptor 1): involved in, IMP PMID:24742672
- Adora2b (adenosine A2b receptor): involved in, ISO
- Bckdk (branched chain ketoacid dehydrogenase kinase): involved in, IBA
- C1qtnf1 (C1q and tumor necrosis factor related protein 1): acts upstream of or within, IDA PMID:18783346
- C1qtnf12 (C1q and tumor necrosis factor related 12): acts upstream of or within, IDA PMID:21849507
- Fgl1 (fibrinogen-like protein 1): acts upstream of or within, IMP PMID:23483972
- Foxk1 (forkhead box K1): involved in, IEA; ISO
- Foxk2 (forkhead box K2): involved in, IDA PMID:29861159; IDA PMID:30700909
- Gnb3 (guanine nucleotide binding protein (G protein), beta 3): involved in, IEA; ISO
- Igfbp3 (insulin-like growth factor binding protein 3): acts upstream of or within, IGI with Igfbp4 PMID:16675541; IGI with Igfbp5 PMID:16675541
- Igfbp4 (insulin-like growth factor binding protein 4): acts upstream of or within, IGI with Igfbp3 PMID:16675541; IGI with Igfbp5 PMID:16675541
- Insr (insulin receptor): involved in, IEA
- Lcmt1 (leucine carboxyl methyltransferase 1): acts upstream of or within, IMP PMID:23840384
- Mir143 (microRNA 143): acts upstream of or within, IDA PMID:21441927
- Mlycd (malonyl-CoA decarboxylase): involved in, ISS; ISO; IEA
- Ncoa2 (nuclear receptor coactivator 2): involved in, IMP PMID:19039140
- Nfe2l1 (nuclear factor, erythroid derived 2,-like 1): acts upstream of or within, IMP PMID:25041126
- Nkx1-1 (NK1 homeobox 1): acts upstream of or within, IMP PMID:21126319
- Nr3c1 (nuclear receptor subfamily 3, group C, member 1): involved in, ISO; IEA
- Obp2a (odorant binding protein 2A): acts upstream of or within, IMP PMID:21135134
- Pdk1 (pyruvate dehydrogenase kinase, isoenzyme 1): involved in, ISS; IBA; IEA; ISO
- Pdk2 (pyruvate dehydrogenase kinase, isoenzyme 2): involved in, IMP PMID:22360721; IBA
- Pdk3 (pyruvate dehydrogenase kinase, isoenzyme 3): involved in, ISS; IBA; IEA; ISO
- Pdk4 (pyruvate dehydrogenase kinase, isoenzyme 4): involved in, IMP PMID:16606348; IBA; ISO
- Rora (RAR-related orphan receptor alpha): involved in, IMP PMID:19965867
- Rorc (RAR-related orphan receptor gamma): involved in, IMP PMID:19965867
- Sirt1 (sirtuin 1): involved in, IMP PMID:17347648
- Tff3 (trefoil factor 3, intestinal): involved in, IDA PMID:24086476
- Zfp92 (zinc finger protein 92): involved in, IDA PMID:37155670
- Zmpste24 (zinc metallopeptidase, STE24): acts upstream of or within, IMP PMID:18443001

Further genes annotated to more specific terms (95):
Mup5, Slc25a12, Nr0b1, Igf2, Sirt6, Epm2aip1, Phka1, Clk2, Cry1, Ppp1ca, Dgat2, Pth, Oprm1, Ins1, Hmgb1, Sorbs1, Slc45a3, Ppp1r3e, Ddb1, Rgn, Src, Il6, Fbp1, Ppara, Prkag1,
Gpld1, Ppargc1a, Arpp19, Hnf4a, Irs2, Ppp4r3b, Prkaca, Gpt, Stk11, Erfe, Serpina12, Akt1, Cd36, Prkag2, Irs1, Ogt, Akt2, Ptpn2, Tox4, Supt20, Mup3, Esrrb, Sirt7, Sesn2, Adra1b,
Foxo1, Gck, Mup11, C1qtnf3, Sik1, Igf1, Usp7, Gnmt, Mup1, Lep, Creb1, Adcy10, Ranbp2, Ppp4r3a, Lepr, Dyrk2, Pmaip1, Mst1, Slc35b4, Prkag3, Tcf7l2, Dgkq, Pfkfb1, Ep300, Nln,
Ppp1r3g, Ctdspl2, Kat2a, Hif1a, Phkg2, Nnmt, Mup4, Ppp1r3b, Xpc, Gcg, Zfp692, Ins2, Mup2, Phkb, Kat2b, C1qtnf2, Mtcl2, Wdr5, Pgp, Acadm

GO term: regulation of glucose metabolic process
Any process that modulates the rate, frequency or extent of glucose metabolism. Glucose metabolic processes are the chemical reactions and pathways involving glucose, the aldohexose gluco-hexose.
Identifier: GO:0010906
Synonyms: regulation of glucose metabolism
Parent terms: is a regulation of carbohydrate metabolic process; is a regulation of small molecule metabolic process
Regulates: regulates glucose metabolic process
Child terms with annotated genes: regulation of gluconeogenesis (70); positive regulation of glucose metabolic process (72)
